microRNA set: Cytoplasm
Species: Homo sapiens
Database: miEAA, RNALocate precursor

microRNAs (264):
hsa-let-7a-1, hsa-let-7a-2, hsa-let-7a-3, hsa-let-7f-1, hsa-let-7f-2, hsa-mir-1-1, hsa-mir-1-2, hsa-mir-100, hsa-mir-101-1, hsa-mir-101-2, hsa-mir-103a-1, hsa-mir-103a-2, hsa-mir-105-1, hsa-mir-105-2, hsa-mir-106b, hsa-mir-107, hsa-mir-10a, hsa-mir-10b, hsa-mir-1181, hsa-mir-122, hsa-mir-1225, hsa-mir-1226, hsa-mir-1228, hsa-mir-1229, hsa-mir-1236,
hsa-mir-1244-1, hsa-mir-1244-2, hsa-mir-1244-3, hsa-mir-1246, hsa-mir-1248, hsa-mir-1249, hsa-mir-1250, hsa-mir-1255a, hsa-mir-1255b-1, hsa-mir-1255b-2, hsa-mir-1256, hsa-mir-125a, hsa-mir-125b-1, hsa-mir-125b-2, hsa-mir-126, hsa-mir-1262, hsa-mir-1266, hsa-mir-1268a, hsa-mir-1277, hsa-mir-1278, hsa-mir-128-1, hsa-mir-128-2, hsa-mir-1285-1, hsa-mir-1285-2, hsa-mir-1287,
hsa-mir-1291, hsa-mir-1292, hsa-mir-1293, hsa-mir-1296, hsa-mir-1301, hsa-mir-1304, hsa-mir-1306, hsa-mir-1307, hsa-mir-130a, hsa-mir-130b, hsa-mir-132, hsa-mir-135b, hsa-mir-137, hsa-mir-138-1, hsa-mir-139, hsa-mir-140, hsa-mir-141, hsa-mir-146a, hsa-mir-146b, hsa-mir-148a, hsa-mir-148b, hsa-mir-149, hsa-mir-151a, hsa-mir-152, hsa-mir-15a,
hsa-mir-15b, hsa-mir-16-1, hsa-mir-16-2, hsa-mir-17, hsa-mir-181a-1, hsa-mir-181a-2, hsa-mir-181b-1, hsa-mir-181b-2, hsa-mir-181c, hsa-mir-181d, hsa-mir-182, hsa-mir-183, hsa-mir-185, hsa-mir-186, hsa-mir-188, hsa-mir-18a, hsa-mir-1908, hsa-mir-191, hsa-mir-1910, hsa-mir-192, hsa-mir-193a, hsa-mir-193b, hsa-mir-194-1, hsa-mir-194-2, hsa-mir-195,
hsa-mir-196a-1, hsa-mir-196a-2, hsa-mir-196b, hsa-mir-199a-1, hsa-mir-199a-2, hsa-mir-199b, hsa-mir-19a, hsa-mir-19b-1, hsa-mir-19b-2, hsa-mir-200a, hsa-mir-200b, hsa-mir-200c, hsa-mir-203a, hsa-mir-204, hsa-mir-205, hsa-mir-20a, hsa-mir-21, hsa-mir-210, hsa-mir-212, hsa-mir-215, hsa-mir-216a, hsa-mir-217, hsa-mir-22, hsa-mir-221, hsa-mir-222,
hsa-mir-224, hsa-mir-2277, hsa-mir-23a, hsa-mir-23b, hsa-mir-24-1, hsa-mir-24-2, hsa-mir-25, hsa-mir-26a-1, hsa-mir-26a-2, hsa-mir-26b, hsa-mir-27a, hsa-mir-27b, hsa-mir-28, hsa-mir-29a, hsa-mir-29b-1, hsa-mir-29b-2, hsa-mir-29c, hsa-mir-301a, hsa-mir-301b, hsa-mir-3065, hsa-mir-30a, hsa-mir-30b, hsa-mir-30c-1, hsa-mir-30c-2, hsa-mir-30d,
hsa-mir-30e, hsa-mir-31, hsa-mir-3143, hsa-mir-3173, hsa-mir-32, hsa-mir-320a, hsa-mir-320b-1, hsa-mir-320b-2, hsa-mir-320c-1, hsa-mir-320c-2, hsa-mir-320d-1, hsa-mir-320d-2, hsa-mir-324, hsa-mir-330, hsa-mir-331, hsa-mir-335, hsa-mir-338, hsa-mir-339, hsa-mir-33a, hsa-mir-33b, hsa-mir-340, hsa-mir-342, hsa-mir-345, hsa-mir-34c, hsa-mir-361,
hsa-mir-365a, hsa-mir-365b, hsa-mir-374a, hsa-mir-374b, hsa-mir-375, hsa-mir-378a, hsa-mir-421, hsa-mir-423, hsa-mir-424, hsa-mir-425, hsa-mir-429, hsa-mir-448, hsa-mir-450a-1, hsa-mir-450a-2, hsa-mir-452, hsa-mir-455, hsa-mir-484, hsa-mir-486-1, hsa-mir-497, hsa-mir-499a, hsa-mir-500a, hsa-mir-500b, hsa-mir-501, hsa-mir-502, hsa-mir-503,
hsa-mir-504, hsa-mir-505, hsa-mir-532, hsa-mir-545, hsa-mir-548e, hsa-mir-548h-1, hsa-mir-548h-2, hsa-mir-548h-3, hsa-mir-548h-4, hsa-mir-548j, hsa-mir-548k, hsa-mir-548l, hsa-mir-559, hsa-mir-574, hsa-mir-576, hsa-mir-580, hsa-mir-582, hsa-mir-584, hsa-mir-589, hsa-mir-590, hsa-mir-607, hsa-mir-615, hsa-mir-619, hsa-mir-624, hsa-mir-625,
hsa-mir-629, hsa-mir-642a, hsa-mir-651, hsa-mir-652, hsa-mir-659, hsa-mir-660, hsa-mir-663a, hsa-mir-664a, hsa-mir-671, hsa-mir-675, hsa-mir-7-1, hsa-mir-7-2, hsa-mir-7-3, hsa-mir-744, hsa-mir-760, hsa-mir-766, hsa-mir-767, hsa-mir-769, hsa-mir-873, hsa-mir-876, hsa-mir-877, hsa-mir-887, hsa-mir-92a-1, hsa-mir-92a-2, hsa-mir-92b,
hsa-mir-93, hsa-mir-935, hsa-mir-940, hsa-mir-941-1, hsa-mir-941-2, hsa-mir-941-3, hsa-mir-941-4, hsa-mir-942, hsa-mir-944, hsa-mir-95, hsa-mir-96, hsa-mir-98, hsa-mir-99a, hsa-mir-99b
